Organism: Homo sapiens
Source: miEAA, miRWalk GO mature

microRNAs (27):
hsa-miR-877-5p, hsa-miR-93-5p, hsa-miR-877-3p, hsa-let-7a-5p, hsa-miR-210-3p, hsa-miR-16-5p, hsa-miR-1-3p, hsa-miR-92a-3p, hsa-miR-155-5p, hsa-miR-98-5p, hsa-miR-122-5p, hsa-miR-183-5p, hsa-miR-18a-3p, hsa-miR-375-3p, hsa-miR-30a-5p, hsa-miR-26b-5p, hsa-miR-744-5p, hsa-miR-1909-3p, hsa-miR-30c-2-3p, hsa-miR-335-5p, hsa-miR-1304-5p, hsa-miR-590-3p, hsa-miR-615-3p, hsa-miR-484, hsa-miR-30c-5p,
hsa-miR-7-5p, hsa-miR-204-5p

microRNA set: GO0003756 protein disulfide isomerase activity
